# Aicardi-Goutieres syndrome 2

Organism: Homo sapiens
Source: GenCC gene-disease validity submissions

Genes (1):
- RNASEH2B (ribonuclease H2 subunit B): definitive (autosomal recessive, Ambry Genetics); strong (autosomal recessive, Labcorp Genetics (formerly Invitae)) PMID:4432164 PMID:16845400; definitive (autosomal recessive, G2P) PMID:16845400; strong (autosomal recessive, PanelApp Australia) PMID:16845400 PMID:29239743

Identifier: MONDO:0012429
